Organism: Gallus gallus
Source: Gene Ontology annotations
Aspect: biological process
Evidence codes: IBA biological aspect of ancestor; IEA electronic annotation

Genes annotated directly (2):
- KIFC2 (kinesin family member C2): involved in, IEA
- PLEKHA7 (pleckstrin homology domain containing A7): involved in, IBA

GO term: zonula adherens maintenance
Maintaining the zonula adherens junction, the cell-cell adherens junction formed near the apex of epithelial cells.
Identifier: GO:0045218
Parent terms: is a adherens junction maintenance
